ECTODERM
Homo sapiens, Enrichr library TISSUES Curated 2025

Set type: genes or proteins expressed in a tissue or cell type
Resource: https://tissues.jensenlab.org/Search

Genes (11):
- ABCB6 (ATP binding cassette subfamily B member 6 (LAN blood group))
- CGN (cingulin)
- CNKSR1 (connector enhancer of kinase suppressor of Ras 1)
- KCNMB3 (potassium calcium-activated channel subfamily M regulatory beta subunit 3)
- PDLIM7 (PDZ and LIM domain 7)
- PPP4R1 (protein phosphatase 4 regulatory subunit 1)
- PRPF3 (pre-mRNA processing factor 3)
- PRPF38B (pre-mRNA processing factor 38B)
- SLC4A7 (solute carrier family 4 member 7)
- SOX11 (SRY-box transcription factor 11)
- TADA1 (transcriptional adaptor 1)
